Melanoma cell, Skin, Melanoma
Homo sapiens, CellMarker 2.0

Papers: Long telomeres and cancer risk: the price of cellular immortality. The Journal of clinical investigation 2019 (PMID 31380804) | Integrated Analysis of the ETS Family in Melanoma Reveals a Regulatory Role of ETV7 in the Immune Microenvironment. Frontiers in immunology 2021 (PMID 33424867)
Tissue: Skin
Condition: Melanoma

Marker genes (4):
- TPP1 (tripeptidyl peptidase 1): review (PMID 31380804)
- MLANA (melan-A): experiment (PMID 33424867)
- POT1 (protection of telomeres 1): review (PMID 31380804)
- RAP1A (RAP1A, member of RAS oncogene family): reported as RAP1; review (PMID 31380804)
